# X-linked lissencephaly 2

Organism: Homo sapiens
Source: DISEASES (Jensen lab), knowledge channel; confidence from 1 to 5

A lissencephaly characterized by structural brain anomalies, early-onset intractable seizures, severe psychomotor retardation, and ambiguous genitalia that has material basis in mutation in ARX on chromosome Xp21.3.

Genes annotated directly (2):
- ARX (aristaless related homeobox): confidence 5, MedlinePlus
- GPR101 (G protein-coupled receptor 101): confidence 5, MedlinePlus

Identifier: DOID:0112238
Synonyms: hydranencephaly and abnormal genitalia; hydranencephaly with abnormal genitalia; LISX2; XLAG; XLAG (X-linked lissencephaly with abnormal genitalia) syndrome; X-linked lissencephaly-corpus callosum agenesis-genital anomalies syndrome
Parent terms: is a lissencephaly; is a X-linked monogenic disease; is a Urogenital Abnormalities
